GO term: positive regulation of glial cell-derived neurotrophic factor production
Species: Homo sapiens
Database: Gene Ontology annotations
Description: Any process that activates or increases the frequency, rate or extent of glial cell-derived neurotrophic factor production.
Identifier: GO:1900168
Synonyms: positive regulation of GDNF production
Parent terms: is a positive regulation of cytokine production; is a regulation of glial cell-derived neurotrophic factor production
Regulates: positively regulates glial cell-derived neurotrophic factor production
Aspect: biological process
Evidence codes: IDA direct assay; IEA electronic annotation

Genes annotated directly (2):
- DRD2 (dopamine receptor D2): involved in, IDA PMID:23373701
- SORL1 (sortilin related receptor 1): involved in, IDA PMID:21994944; IEA
